Organism: Macaca mulatta
Source: Gene Ontology annotations
Aspect: biological process
Evidence codes: IBA biological aspect of ancestor; IEA electronic annotation; ISS sequence or structural similarity

Genes annotated directly (6):
- TUSC3 (tumor suppressor candidate 3): involved in, IEA; IBA; ISS
- RPN2 (ribophorin II): involved in, IEA; IBA
- MAGT1 (magnesium transporter 1): involved in, IEA; IBA
- STT3A (STT3 oligosaccharyltransferase complex catalytic subunit A): involved in, IBA; IEA; ISS
- STT3B (STT3 oligosaccharyltransferase complex catalytic subunit B): involved in, IEA; ISS; IBA
- OSTC (oligosaccharyltransferase complex non-catalytic subunit): involved in, IEA; IBA

Genes annotated directly: involved in, IBA (17):
PMM2, MGAT4C, MGAT4A, ENTPD5, KIF17, UGGT2, MGAT4E, ALG10, ALG9, PMM1, MGAT4D, UGGT1, MGAT4B, MGAT5B, GNPTAB, LOC715641, MGAT4F

Genes annotated directly: involved in, IEA (16):
A0A5F7ZJX0, ALG11, ALG3, ALG5, ALG8, B4GALT7, DDOST, DERL3, DPAGT1, FUT9, GORAB, PGM3, RFT1, ST3GAL4, TMEM258, UBE2J1

Genes annotated directly: involved in, IBA; IEA (13):
- OST4 (oligosaccharyltransferase complex subunit 4, non-catalytic)
- DOLPP1 (dolichyldiphosphatase 1)
- RPN1 (ribophorin I)
- MGAT2 (alpha-1,6-mannosyl-glycoprotein 2-beta-N-acetylglucosaminyltransferase)
- ALG12 (ALG12 alpha-1,6-mannosyltransferase)
- MGAT5 (alpha-1,6-mannosylglycoprotein 6-beta-N-acetylglucosaminyltransferase)
- ST6GAL1 (ST6 beta-galactoside alpha-2,6-sialyltransferase 1)
- MOGS (mannosyl-oligosaccharide glucosidase)
- DAD1 (defender against cell death 1)
- FUT8 (fucosyltransferase 8)
- MGAT1 (alpha-1,3-mannosyl-glycoprotein 2-beta-N-acetylglucosaminyltransferase)
- KRTCAP2 (keratinocyte associated protein 2)
- B4GALT1 (beta-1,4-galactosyltransferase 1)

Further genes annotated to more specific terms (30):
A0A5F8A7H3, ALG1, ALG13, ALG14, ALG2, ALG6, CNN3, DHDDS, DPM1, DPM2, ENGASE, GANAB, GANC, MAN1A1, MAN1A2, MAN1B1, MAN1C1, MAN2A1, MAN2A2, MPDU1, NUS1, POFUT3, POFUT4, PRKCSH, SRD5A3,
ST8SIA1, ST8SIA2, ST8SIA3, ST8SIA4, ST8SIA5

GO term: protein N-linked glycosylation
A protein glycosylation process in which a carbohydrate or carbohydrate derivative unit is added to a protein via the N4 atom of an asparagine residue.
Identifier: GO:0006487
Synonyms: protein amino acid N-linked glycosylation
Parent terms: is a glycoprotein biosynthetic process
Child terms with annotated genes: dolichol-linked oligosaccharide biosynthetic process (19); N-glycan processing (22); protein post-translational transfer of dolichol-linked oligosaccharide (1); protein co-translational transfer of dolichol-linked oligosaccharide (2)
